GO term: UDP-2,3-diacylglucosamine hydrolase activity
Species: Escherichia coli K-12
Database: Gene Ontology annotations
Description: Catalysis of the reaction: H2O + UDP-2,3-bis(3-hydroxymyristoyl)glucosamine = 2,3-bis(3-hydroxymyristoyl)-beta-D-glucosaminyl 1-phosphate + UMP.
Identifier: GO:0008758
Parent terms: is a pyrophosphatase activity
Aspect: molecular function
Evidence codes: IBA biological aspect of ancestor; IDA direct assay; IEA electronic annotation; IMP mutant phenotype

Genes annotated directly (2):
- lpxH (UDP-2,3-diacylglucosamine diphosphatase): enables, IDA PMID:12000770; IMP PMID:12000771; IBA; IEA
- yaeI (phosphodiesterase YaeI): enables, IBA
